Phenotype: resistance to chemicals: increased (hygromycin B)
Species: Candida albicans SC5314
Database: Candida Genome Database phenotype annotations
Parent terms: is a resistance to chemicals: increased

Genes whose perturbation gives this phenotype (1):
- SKY1: null, homozygous diploid, classical genetics PMID:37082713
